Kinase: PTK6 (protein tyrosine kinase 6)
Organism: Homo sapiens
Source: KEA3, prePPI library
Content: binding partners predicted by PrePPI

Interacting proteins (392):
SFN, SGK3, STK33, MAP3K9, DYRK1B, NTRK1, DAPK2, PRKCG, NOXA1, ERBB2, CSNK2A1, DOK1, STAP2, PSMD4, ASB16, PLK2, PRKAR2B, EPHA1, GUCY2F, CDK5, STK25, FGFR2, ACVR1, TCP1, DDR1,
GRB2, CDKL2, LRRK2, FRK, MAP4K3, LYN, ADAM15, IRS2, AXL, KHDRBS1, GSK3B, EP300, SFPQ, ZAP70, PRKAR2A, INSR, GRK5, MAP3K11, DAPK1, EPHA3, KIT, ANKRD24, APP, MAPK7, RPS6KA6,
FGFR4, LIMK1, ABI1, PRKAR1B, ACVR2A, ROS1, TNNI3K, TSSK6, CHEK1, MAP3K14, MAPK11, CIT, PRKACG, TSSK1B, EFHC2, PRKAA1, PKN3, PRKD1, TYK2, MAPK6, JAK1, PNCK, GRK4, EPHB3, NUAK2,
MAPK8IP3, SOCS1, PDGFRA, CDK3, CAMKK1, CAMK2D, DAPP1, MAST1, CSNK2A2, ABL2, PRKCB, STAT1, NUAK1, MYLK4, NTRK3, JAK3, STK40, ASB10, PRAG1, FGFR3, RUSC1, PRKACA, NRBP1, PTK2B, CDK18,
GAB1, FYN, ANKEF1, MAP3K8, CHUK, PKDCC, ULK2, CBLC, GRK2, PHKG2, PRKACB, PTK2, CSNK1E, SGK2, RIPK1, IKBKE, ATM, FGR, MARK4, PLK3, TESK2, SOCS3, ADRB2, PRKX, IGF1R,
EPHA4, PRKCA, PLK1, TRIB3, MAP2K3, MATK, SIK1, FLT4, SBK2, RIMBP3, PRKCD, RAF1, EPHA5, EPHA6, MAPK3, ROR2, AKT1, BLK, PRKCI, ANKRD34A, MAP2K2, MAPK15, AR, ANKRD35, ALK,
NEK8, FES, POMK, SNRK, CCT3, RIN3, BAG3, TXK, MOS, TESK1, JAK2, INSRR, MKNK2, MARK2, TTBK1, MYLK, EPHB6, MAP3K10, PPP1R27, CDK4, FER, MAST3, AKT2, STK11, MAPK12,
DBNL, NEK9, KHDRBS2, ARHGAP27, CCDC33, EGFR, YES1, PDZD7, BCAR1, YWHAE, USH1G, ARHGAP10, TEC, ARHGEF37, PIK3R4, MARK3, FGFR1, SYK, LCK, RET, MAPK13, IRAK1, STYK1, FLT3, CCT4,
MAP3K1, PAK4, ULK3, PTK6, MAP2K6, STK32C, SHC1, ERBB3, MAPKAPK5, AURKC, BCR, ANKK1, EPHA8, BRAF, MAP3K20, TEX14, PEAK1, MNMIP1, BRCA1, PACSIN1, TEK, MUSK, LTK, EPHA10, PDPK1,
CSK, RPS6KA1, FLT1, HIPK4, CDK2, PRKCE, TP73, MAST4, PKN1, ITK, MAP3K19, CSF1R, BMPR1B, BMX, CAMK2A, PPP1R16A, RIPK2, BMPR2, MAST2, PHKG1, LMTK1, SRC, KSR2, NRBP2, CCND1,
NCKIPSD, MAPK4, MASTL, ASPG, PTPN11, MAP3K2, STK24, AURKA, PIM3, SMAD3, MAPK1, FCHO1, CSNK1A1L, SPEG, EPHB1, PAK2, STK4, REL, ARAF, PAK1, KDM6B, ILK, CCT8, RPS6KB1, ERN2,
WASL, BRSK1, RPS6KA2, MINK1, CSNK1D, ANKRD34B, MIB2, ANKRD37, MST1R, IKBKB, GUCY2D, RPS6KL1, LMTK3, CYSRT1, GSK3A, NIM1K, TGFBR1, ANKS4B, PIM1, TRIM28, PSKH1, KDR, CDK1, MAP3K6, ABL1,
MAP3K21, SRMS, TSSK3, WNK2, CDKN2A, STK31, CAMK2B, TNK1, MAP2K1, LATS2, CARD14, RHOF, MAP4K2, IRAK4, STKLD1, MAP2K7, PSKH2, ESPN, PTK7, EPHB4, EPHA2, CDC42BPG, PLK5, TNK2, CAMKV,
RYK, DCLK3, MERTK, RPS6KB2, MAP3K4, PRKCH, ERBB4, RPS6KA3, HTT, SRPK2, ROCK2, HSP90AB1, BTK, CSNK1A1, NEK3, MPP7, TSSK4, CAMK1G, ASB18, PRKCQ, LATS1, MAP3K7, LRRK1, MAP2K5, RHOV,
MAP3K13, EPS8L1, STK32B, RPS6KC1, BAIAP2L2, PAK6, OXSR1, TSSK2, NTRK2, MAP3K3, CAMKK2, MET, DAPK3, EPHB2, CAMK1, MAP3K5, MKNK1, KALRN, IRAK3, TOR1AIP1, SH3TC1, HSPA5, EVPL, NEK6, BRSK2,
EFS, RPS6KA4, HCK, NEK10, EXOC5, TIE1, GRK1, GRK7, CCNB1, PDGFRB, ROR1, PRKCZ, MAPK14, ESPNL, HSP90AA1, MAP4K1, RIPK3
